Organism: Drosophila melanogaster
Source: Gene Ontology annotations
Aspect: biological process
Evidence codes: IBA biological aspect of ancestor; IEP expression pattern; IMP mutant phenotype

Genes annotated directly (5):
- serp (serpentine): involved in, IMP PMID:31108167; IBA
- Duox (Dual oxidase): involved in, IMP PMID:21808060
- knk (knickkopf): involved in, IMP PMID:28821399
- verm (vermiform): involved in, IMP PMID:31108167; IBA
- Acp1: involved in, IEP PMID:7875368

Further genes annotated to more specific terms (1):
fred

GO term: adult chitin-based cuticle development
Synthesis and deposition of the chitin-based cuticle of adults following the apolysis of the pupal cuticle. The adult insect cuticle contains cuticullin, a protein epicuticle and a lamellate procuticle. An example of this process is adult chitin-based cuticle development in Drosophila melanogaster.
Identifier: GO:0008365
Synonyms: adult chitin-based cuticle anabolism; adult chitin-based cuticle biosynthetic process; adult chitin-based cuticle formation; adult chitin-based cuticle synthesis
Parent terms: is a chitin-based cuticle development
Child terms with annotated genes: adult chitin-based cuticle pattern formation (1)
